Organism: Homo sapiens
Source: miEAA, GO Annotations indirect mature

microRNAs (21):
- hsa-miR-103a-3p
- hsa-miR-107
- hsa-miR-134-5p
- hsa-miR-16-5p
- hsa-miR-202-5p
- hsa-miR-3124-3p
- hsa-miR-337-3p
- hsa-miR-3685
- hsa-miR-384
- hsa-miR-3927-5p
- hsa-miR-4652-3p
- hsa-miR-4743-3p
- hsa-miR-4768-5p
- hsa-miR-564
- hsa-miR-627-3p
- hsa-miR-6809-3p
- hsa-miR-6817-3p
- hsa-miR-6833-3p
- hsa-miR-6845-3p
- hsa-miR-6873-3p
- hsa-miR-7110-3p

microRNA set: negative regulation of Wnt protein secretion (GO:0061358)
